Structure: solitary tract nucleus
Species: Mus musculus
Database: Alliance of Genome Resources curated wild-type expression
Identifier: EMAPA:35787
Parent terms: is a brainstem nucleus; part of medulla oblongata
Aspect: anatomical structure

Genes expressed here (23):
- Ahi1 (Abelson helper integration site 1): (TS27, immunohistochemistry) PMID:18785627; (TS28, immunohistochemistry) PMID:18785627
- Cbln1 (cerebellin 1 precursor protein): (TS28, RNA in situ) PMID:16930405
- Cbln2 (cerebellin 2 precursor protein): (TS28, RNA in situ) PMID:16930405
- Chat (choline O-acetyltransferase): (TS28, RNA in situ) PMID:8922421
- Clu (clusterin): (TS28, RNA in situ) PMID:18620027
- Cntn6 (contactin 6): (TS27, RNA in situ) PMID:10717476; (TS28, RNA in situ) PMID:10717476
- Cul5 (cullin 5): (TS27, knock-in reporter) PMID:30269386; (TS28, knock-in reporter) PMID:30269386
- Cygb (cytoglobin): (TS28, RNA in situ) PMID:16899760
- Elmo1 (engulfment and cell motility 1): (TS28, RNA in situ) PMID:31521773
- Elmo2 (engulfment and cell motility 2): (TS28, RNA in situ) PMID:31521773
- Hspb8 (heat shock protein family B (small) member 8): (TS28, RNA in situ) PMID:22213583
- Lsamp (limbic system-associated membrane protein): (TS28, knock-in reporter) PMID:24633737
- Met (met proto-oncogene, receptor tyrosine kinase): (TS27, RNA in situ) PMID:23548689
- Phox2a (paired-like homeobox 2a): (TS27, immunohistochemistry) PMID:9374403; (TS28, immunohistochemistry) PMID:8922421
- Phox2b (paired-like homeobox 2b): (TS27, immunohistochemistry) PMID:9374403; (TS27, RNA in situ) PMID:9374403
- Prmt8 (protein arginine N-methyltransferase 8): (TS28, immunohistochemistry) PMID:19576965
- Rcan1 (regulator of calcineurin 1): (TS28, RNA in situ) PMID:11231093
- Socs2 (suppressor of cytokine signaling 2): (TS27, RNA in situ) PMID:10867663; (TS28, RNA in situ) PMID:10867663
- Stx12 (syntaxin 12): (TS28, immunohistochemistry) PMID:12172780
- Sv2a (synaptic vesicle glycoprotein 2a): (TS28, immunohistochemistry) PMID:23937191; (TS27, immunohistochemistry) PMID:23937191
- Tbx3 (T-box 3): (TS28, knock-in reporter) PMID:32694784
- Tnk2 (tyrosine kinase, non-receptor, 2): (TS27, RNA in situ) PMID:16750431; (TS28, RNA in situ) PMID:16750431
- Trerf1 (transcriptional regulating factor 1): (TS28, RNA in situ) PMID:12556907
